GO term: poly(U)-specific exoribonuclease activity, producing 3' uridine cyclic phosphate ends
Species: Danio rerio
Database: Gene Ontology annotations
Description: Catalysis of the reaction: a 3'-end uridylyl-uridine-RNA = a 3'-end 2',3'-cyclophospho-uridine-RNA + uridine.
Identifier: GO:1990838
Parent terms: is a 3'-5'-RNA exonuclease activity
Aspect: molecular function
Evidence codes: IBA biological aspect of ancestor; IEA electronic annotation; ISS sequence or structural similarity

Genes annotated directly (1):
- usb1 (U6 snRNA biogenesis 1): enables, ISS; IBA; IEA
